prolidase deficiency
Rattus norvegicus, Alliance of Genome Resources disease annotations

An amino acid metabolic disorder characterized by massive imidodipeptiduria, chronic and slowly healing ulcerations, recurrent infections, dysmorphic facial features, variable cognitive impairment, splenomegaly, and lack of or reduced prolidase activity that has material basis in homozygous or compound heterozygous mutation in the PEPD gene on chromosome 19q13.11.

Identifier: DOID:0111540
Synonyms: hyperimidodipeptiduria; hyperimidodipeptidurias; imidodipeptidase deficiency; peptidase deficiency; prolidase deficiencies
Parent terms: is a autosomal recessive disease; is a Skin Abnormalities; is a Genetic Skin Diseases; is a Multiple Abnormalities; is a amino acid metabolic disorder
Evidence codes: IEA electronic annotation

Associated genes (1):
- Pepd (peptidase D): implicated via orthology, IEA based on PEPD (Hsa)
